# cyproheptadine

Organism: Rattus norvegicus
Source: DrugCentral

Targets (19):
- Htr1b (5-hydroxytryptamine receptor 1B): pKi 5.899; gpcr
- Drd3 (dopamine receptor D3): pKi 7.2; gpcr
- Chrm2 (cholinergic receptor, muscarinic 2): pKi 8.4; gpcr
- Htr7 (5-hydroxytryptamine receptor 7): pKi 7.3; gpcr
- Adra1b (adrenoceptor alpha 1B): pKi 7.357; gpcr
- Htr6 (5-hydroxytryptamine receptor 6): antagonist; pKi 6.9; gpcr
- Htr1a (5-hydroxytryptamine receptor 1A): pIC50 6.91; gpcr
- Htr2b (5-hydroxytryptamine receptor 2B): pIC50 8.51; gpcr
- Adra1a (adrenoceptor alpha 1A): pIC50 6.62; gpcr
- Drd1 (dopamine receptor D1): pKi 7.2; gpcr
- Drd2 (dopamine receptor D2): pIC50 6.85; gpcr
- Chrm1 (cholinergic receptor, muscarinic 1): pKi 8.4; gpcr
- Htr2a (5-hydroxytryptamine receptor 2A): pKi 8.8; gpcr
- Chrm3 (cholinergic receptor, muscarinic 3): pKi 8.4; gpcr
- Chrm5 (cholinergic receptor, muscarinic 5): pKi 8.4; gpcr
- Drd5 (dopamine receptor D5): pKi 7.2; gpcr
- Drd4 (dopamine receptor D4): pKi 7.2; gpcr
- Htr2c (5-hydroxytryptamine receptor 2C): pIC50 8.51; gpcr
- Chrm4 (cholinergic receptor, muscarinic 4): pKi 8.4; gpcr
